Bacterial 70S ribosomal RNA (Bact 70S rRNA)
Therapeutic Target Database, successful target



Drugs by highest clinical status
Approved: Capreomycin Sulfate (modulator); Capreomycin (binder); Viomycin sulfate (modulator)
